mitotic DNA replication
Arabidopsis thaliana, Gene Ontology annotations

Any nuclear DNA replication that is involved in a mitotic cell cycle.

Identifier: GO:1902969
Synonyms: DNA replication involved in S phase involved in mitotic cell cycle; DNA replication involved in S-phase involved in mitotic cell cycle; mitotic cell cycle DNA replication; mitotic nuclear cell cycle DNA replication
Parent terms: is a nuclear DNA replication; is a mitotic cell cycle process
Child terms with annotated genes: mitotic DNA replication initiation (4); mitotic DNA replication preinitiation complex assembly (1); DNA strand elongation involved in mitotic DNA replication (1); mitotic DNA replication maintenance of fidelity (1)
Aspect: biological process
Evidence codes: IBA biological aspect of ancestor; IEA electronic annotation

Genes annotated directly (2):
- MCM6 (minichromosome maintenance (MCM2/3/5) family protein): involved in, IBA
- POLD2 (DNA polymerase delta small subunit): involved in, IEA

Further genes annotated to more specific terms (7):
CDC45, ICU2, MCM2, MCM3, MCM4, PSF1, RAD51
